Reticulum
Homo sapiens, Enrichr library Jensen TISSUES

Set type: genes or proteins expressed in a tissue or cell type
Resource: http://tissues.jensenlab.org/

Genes (22):
- ASPH (aspartate beta-hydroxylase)
- ATP2A1 (ATPase sarcoplasmic/endoplasmic reticulum Ca2+ transporting 1)
- ATP2A2 (ATPase sarcoplasmic/endoplasmic reticulum Ca2+ transporting 2)
- ATP2A3 (ATPase sarcoplasmic/endoplasmic reticulum Ca2+ transporting 3)
- ATP2B1 (ATPase plasma membrane Ca2+ transporting 1)
- ATP2C1 (ATPase secretory pathway Ca2+ transporting 1)
- ATP8A1 (ATPase phospholipid transporting 8A1)
- CASP12 (caspase 12 (gene/pseudogene))
- CASQ2 (calsequestrin 2)
- CR1 (complement C3b/C4b receptor 1 (Knops blood group))
- CR2 (complement C3d receptor 2)
- DYM (dymeclin)
- HRC (histidine rich calcium binding protein)
- ITPR1 (inositol 1,4,5-trisphosphate receptor type 1)
- PKP1 (plakophilin 1)
- PTCHD3 (patched domain containing 3 (gene/pseudogene))
- RYR1 (ryanodine receptor 1)
- RYR2 (ryanodine receptor 2)
- SLC8A1 (solute carrier family 8 member A1)
- SLN (sarcolipin)
- STIM1 (stromal interaction molecule 1)
- TRDN (triadin)
